Organism: Macaca mulatta
Source: Gene Ontology annotations
Aspect: molecular function
Evidence codes: IEA electronic annotation

Genes annotated directly (3):
- MDH1: enables, IEA
- MDH1B: enables, IEA
- MDH2: enables, IEA

Further genes annotated to more specific terms (4):
- ME1 (malic enzyme 1)
- ME2 (malic enzyme 2)
- ME3 (malic enzyme 3)
- PHGDH

GO term: malate dehydrogenase activity
Catalysis of the reversible conversion of pyruvate or oxaloacetate to malate.
Identifier: GO:0016615
Parent terms: is a oxidoreductase activity, acting on CH-OH group of donors
Child terms with annotated genes: malic enzyme activity (3); L-malate dehydrogenase (NAD+) activity (4)
